# ZBTB34 (zinc finger and BTB domain containing 34)

Organism: Homo sapiens
Source: ChEA3 tissue library, colon
Content: genes co-expressed with the factor in samples of this tissue

Co-expressed genes (300):
MEGF9, ZNF746, RASGRP4, MNDA, SSH2, GLT1D1, GPR27, ZNF516, LRRK2, ZDHHC18, HAL, CXCR1, MSL1, XPO6, OPRL1, NCF2, CXCR2, ITGAM, TLR8, TTC24, GCA, ZBTB18, SIGLEC5, KBTBD7, NFAM1,
ALOX12, SELL, ADAM8, MYO1F, FGR, PLXNC1, CEP19, PADI4, LILRA2, CSF3R, VNN2, CMTM2, TNFRSF10C, FPR1, TUBB1, OSCAR, RNF149, FUT7, TMEM121B, RGS18, FRAT1, P2RY13, CDC42SE1, NCF1B, S1PR4,
FOLR3, HRH2, CDKN2D, AGO4, RP4-669L17.8, ABTB1, PTPRJ, NFE2, RIPOR2, SMCHD1, LILRA1, C19orf38, SNN, ARRB2, SLC25A37, CLEC12A, PIK3CD, MAPK14, LEF1, MMP25, NOD2, RP11-321E2.5, CCNY, LYN, LILRB3,
LILRA6, TMEM71, OR52K3P, SLC46A2, DCP2, ADGRG3, ZNF467, FGD3, ITGAX, CPPED1, STX16-NPEPL1, SOFU1, TREML2, HCK, C11orf21, PRAM1, LLNLF-173C4.1, RPL7AP64, OSBPL11, BCL11B, TLR6, ACSL1, UBXN2B, FCGR3A, PHOSPHO1,
LLNLF-173C4.2, SIRPB1, PANX2, LY6G6F, EPB41, FMNL1, CREB5, S100A9, STK10, FAM157A, APBB1IP, LRRC25, SLC12A6, BCL6, SNX10, NLRC4, ATP6V1B2, MAP3K1, TLR5, OLIG1, SIGLEC14, TREML1, CLEC12B, DGAT2, RP11-229P13.27,
TSPAN32, RASGRP1, NME8, PELI2, AP5B1, CBL, ICAM3, PPM1M, RGL4, RAB37, LILRB2, FFAR2, ADGRE3, SIGLEC9, NCF1C, LCP1, FOXN2, CLEC4A, ALPL, PLEKHO2, NRGN, CORO1A, SEMA4D, XKR8, CX3CR1,
FCN1, PTCRA, ATG16L2, CFP, HK3, FCGR3B, RASSF2, JAML, INPP4A, N4BP1, CD300LB, SPI1, RP4-576H24.2, NECAB2, TMEM170B, TRAT1, PILRA, ZNF182, RGS19, IGF2R, FAM117B, SAP25, PIK3R5, GPSM3, DOCK11,
AGER, LRRC4, RAB3D, NCF1, AOC2, IL6R, RESF1, SUMO1P1, FYB1, SIRPB2, SORL1, PPBP, SLC11A1, LILRA5, NOTCH2, PLCB2, VSIR, TBL1X, EVI2B, PRKCB, PSTPIP1, NTNG2, CCR9, TCF7, AQP9,
DPEP2, NAMPTP1, MAP3K2, CYTH4, MBP, AC018755.18, NATD1, SLC15A4, ROPN1L, ARHGAP30, LIN7A, CCR3, MEFV, ZKSCAN4, BIN2, GP9, CLEC7A, TRAV8-1, HLA-E, ZBTB14, DRC2, SOWAHD, ITGB2, CAMK4, TRGC1,
WAS, PTPRC, TLE4, ZBTB6, TRBV7-9, EVI2A, HLA-C, ARHGAP45, TRBV4-1, ZNF740, SLC6A6, SLAIN1, KLRF1, PREX1, PPP1R3D, RP11-34P13.15, SAMTOR, FRAT2, APOBEC3A, ZNF319, DDX11L10, TLR2, PTAFR, TRAV12-1, ALOX5,
ZNF776, CLEC4D, GATA1, HECA, RASA2, PSTPIP2, PCP2, RNF166, DENND5A, FAM78A, BICD2, ST20, RP11-206L10.2, TRAV14DV4, SSTR3, FCGR1BP, LINGO3, PHF8, RASGRP2, C5AR1, ACRBP, ZCCHC2, DENND3, KDM3A, TRAV41,
SH2D1B, FPR2, EXOC8, RP11-330H6.5, C10orf105, ITGA2B, ARHGAP25, DOCK8, RP11-564A8.8, C16orf54, TCAP, COTL1, UBXN7, RP11-1094M14.8, MLC1, LST1, TRAV8-4, MARCHF7, KLRC4-KLRK1, BRWD3, TBC1D10C, UBN1, THEMIS2, CDH23, TRIM23
